Organism: Xenopus tropicalis
Source: Gene Ontology annotations
Aspect: biological process
Evidence codes: IBA biological aspect of ancestor; IEA electronic annotation; ISS sequence or structural similarity

Genes annotated directly (4):
- grhl2 (grainyhead like transcription factor 2): acts upstream of or within, ISS
- ocel1.2 (occludin/ELL domain containing 1 gene 2): acts upstream of or within, IEA
- slc39a9 (solute carrier family 39 member 9): acts upstream of or within, ISS
- ocln (occludin): acts upstream of or within, IEA | involved in, IBA

Genes annotated directly: involved in, IBA (6):
cldn1 cldn3 marveld2 ocel1 pof1b tbcd

GO term: bicellular tight junction assembly
The aggregation, arrangement and bonding together of a set of components to form a tight junction, an occluding cell-cell junction that is composed of a branching network of sealing strands that completely encircles the apical end of each cell in an epithelial sheet.
Identifier: GO:0070830
Synonyms: tight junction formation
Parent terms: is a tight junction assembly; part of apical junction assembly
